Ceroid Lipofuscinosis, Neuronal, 6
Homo sapiens, Harmonizome dataset CTD Gene-Disease Associations

Link: http://ctdbase.org/detail.go?type=disease&acc=MESH:C566627
Set type: disease
Association: gene-disease associations by manual literature curation
Measurement: association by literature curation

Genes (14):
SYP, STX6, MAPK3, MAPK1, CLN6, GSK3B, CHST1, ATP7B, ACO1, ACO2, SLC11A2, INS, SOD2, NGB
